Organism: Xenopus laevis
Source: Gene Ontology annotations
Aspect: biological process
Evidence codes: IEA electronic annotation; ISS sequence or structural similarity

Genes annotated directly (4):
- ddx52.L (DEAD-box helicase 52 L homeolog): acts upstream of or within, IEA
- ddx52.S (DEAD-box helicase 52 S homeolog): acts upstream of or within, IEA
- nol11.L (nucleolar protein 11 L homeolog): acts upstream of or within, IEA
- nol11.S (nucleolar protein 11 S homeolog): acts upstream of or within, IEA; ISS

Further genes annotated to more specific terms (5):
- nat10.L (N-acetyltransferase 10 (GCN5-related) L homeolog)
- slx9.L (SLX9 ribosome biogenesis factor L homeolog)
- utp4.L (UTP4 small subunit processome component L homeolog)
- utp4.S (UTP4 small subunit processome component S homeolog)
- utp6.L (UTP6 small subunit processome component L homeolog)

GO term: maturation of SSU-rRNA
Any process involved in the maturation of a precursor Small SubUnit (SSU) ribosomal RNA (rRNA) molecule into a mature SSU-rRNA molecule.
Identifier: GO:0030490
Synonyms: SSU-rRNA maturation
Parent terms: is a rRNA processing; part of ribosomal small subunit biogenesis
Child terms with annotated genes: maturation of SSU-rRNA from tricistronic rRNA transcript (SSU-rRNA, 5.8S rRNA, LSU-rRNA) (4); rRNA acetylation involved in maturation of SSU-rRNA (1)
